Endometrioid Carcinomas
Homo sapiens, Rat Genome Database disease ontology annotations

An adenocarcinoma characterized by the presence of cells resembling the glandular cells of the ENDOMETRIUM. It is a common histological type of ovarian CARCINOMA and ENDOMETRIAL CARCINOMA. There is a high frequency of co-occurrence of this form of adenocarcinoma in both tissues.

Identifier: DOID:9004265
Synonyms: endometrioid adenocarcinoma; endometrioid adenocarcinomas; endometrioid carcinoma
Parent terms: is a endometrial carcinoma
Child terms with annotated genes: endometrial adenocarcinoma (23)
Evidence codes: EXP inferred from experiment; IAGP association of genotype and phenotype; IDA direct assay; IEP expression pattern

Genes annotated directly (39):
- APC (APC regulator of Wnt signaling pathway): IAGP PMID:18570730; IEP PMID:18570730
- ENO2 (enolase 2): IEP PMID:18156975
- DAXX (death domain associated protein): IEP PMID:23539629
- ERBB4 (erb-b2 receptor tyrosine kinase 4): IEP PMID:16962163
- DNMT1 (DNA methyltransferase 1): IEP PMID:15721400
- ST14 (ST14 transmembrane serine protease matriptase): IEP PMID:16439987
- WIF1 (Wnt inhibitory factor 1): IEP PMID:16436637
- MAPK3 (mitogen-activated protein kinase 3): treatment, IDA PMID:24917306
- ERBB2 (erb-b2 receptor tyrosine kinase 2): IEP PMID:16962163
- NKX2-1 (NK2 homeobox 1): IDA PMID:17504987
- INHA (inhibin subunit alpha): IEP PMID:17143484
- FGFR2 (fibroblast growth factor receptor 2): IAGP PMID:17525745
- BIRC5 (baculoviral IAP repeat containing 5): IEP PMID:16803539
- POLE (DNA polymerase epsilon, catalytic subunit): IAGP from ClinVar PMID:23263490 | ameliorates, IAGP PMID:29505428
- IGFBP3 (insulin like growth factor binding protein 3): disease progression, IEP PMID:17952116
- ERBB3 (erb-b2 receptor tyrosine kinase 3): IEP PMID:16962163
- KDR (kinase insert domain receptor): severity, IEP PMID:16557278
- ESR1 (estrogen receptor 1): severity, IEP PMID:14559803
- CCNE1 (cyclin E1): IEP PMID:17483252
- CDKN1B (cyclin dependent kinase inhibitor 1B): IEP PMID:17985331
- CDH1 (cadherin 1): IEP PMID:18295959
- SPP1 (secreted phosphoprotein 1): IDA PMID:16633066
- PDGFRA (platelet derived growth factor receptor alpha): IEP PMID:15791568
- PDGFRB (platelet derived growth factor receptor beta): IEP PMID:15791568
- CA9 (carbonic anhydrase 9): IEP PMID:17452774
- CHEK2 (checkpoint kinase 2): susceptibility, IAGP PMID:17164260
- CTNNB1 (catenin beta 1): IAGP PMID:17418409
- DNMT3B (DNA methyltransferase 3 beta): IEP PMID:15721400
- ATP7B (ATPase copper transporting beta): disease progression, IEP PMID:15790435
- BMP4 (bone morphogenetic protein 4): IEP PMID:12782598
- KRAS (KRas proto-oncogene, GTPase): IAGP PMID:19542870
- PTEN (phosphatase and tensin homolog): IAGP PMID:11156411; IAGP PMID:17418409
- CDK2 (cyclin dependent kinase 2): severity, IEP PMID:9673386
- AREG (amphiregulin): IEP PMID:16962163
- INHBA (inhibin subunit beta A): IEP PMID:16423381
- MSLN (mesothelin): EXP from CTD PMID:14576474
- LNPEP (leucyl and cystinyl aminopeptidase): IEP PMID:15218296
- EGFR (epidermal growth factor receptor): IEP PMID:16962163
- MAPK1 (mitogen-activated protein kinase 1): treatment, IDA PMID:24917306

Further genes annotated to more specific terms (19):
- MSH6 (mutS homolog 6)
- FOXO3 (forkhead box O3)
- TSG101 (tumor susceptibility 101)
- PIK3R1 (phosphoinositide-3-kinase regulatory subunit 1)
- AXIN2 (axin 2)
- RRM2 (ribonucleotide reductase regulatory subunit M2)
- CD55 (CD55 molecule (Cromer blood group))
- TP53 (tumor protein p53)
- ANGPT1 (angiopoietin 1)
- PDCD10 (programmed cell death 10)
- EBAG9 (estrogen receptor binding site associated antigen 9)
- PTGES (prostaglandin E synthase)
- ARID1A (AT-rich interaction domain 1A)
- TGFBR3 (transforming growth factor beta receptor 3)
- BRCA2 (BRCA2 DNA repair associated)
- ANGPT2 (angiopoietin 2)
- GPX3 (glutathione peroxidase 3)
- IRF1 (interferon regulatory factor 1)
- BET1L (Bet1 golgi vesicular membrane trafficking protein like)
